# GO0015288 porin activity

Organism: Homo sapiens
Source: miEAA, miRWalk GO mature

microRNAs (17):
- hsa-miR-106a-5p
- hsa-miR-10a-5p
- hsa-miR-125b-5p
- hsa-miR-1301-3p
- hsa-miR-132-3p
- hsa-miR-15b-5p
- hsa-miR-186-3p
- hsa-miR-196a-5p
- hsa-miR-197-3p
- hsa-miR-320a-3p
- hsa-miR-320c
- hsa-miR-324-3p
- hsa-miR-34a-5p
- hsa-miR-484
- hsa-miR-615-3p
- hsa-miR-744-5p
- hsa-miR-877-5p
